Organism: Homo sapiens
Source: Enrichr library HuBMAP ASCTplusB augmented 2022
Set type: marker genes of a cell type
Resource: https://hubmapconsortium.github.io/ccf-asct-reporter/

Genes (105):
AC233755.2, CD19, CD1C, CD1D, CD22, CD27, CD79A, CDK14, CH17-60O17.5, CHL1, CLEC17A, CNR1, CR2, DENND5B, DIRAS1, FCER2, FCRL1, FCRL2, FCRLA, IGHD, IGHM, IGHV1-18, IGHV1-2, IGHV1-46, IGHV1-69-2,
IGHV2-26, IGHV2-5, IGHV2-70, IGHV3-11, IGHV3-15, IGHV3-20, IGHV3-21, IGHV3-33, IGHV3-48, IGHV3-49, IGHV3-53, IGHV3-7, IGHV3-73, IGHV3-74, IGHV4-34, IGHV4-39, IGHV4-61, IGHV5-51, IGHV6-1, IGKC, IGKV1-12, IGKV1-16, IGKV1-17, IGKV1-33, IGKV1-37,
IGKV1-5, IGKV1-6, IGKV1-8, IGKV1-9, IGKV1D-39, IGKV1D-8, IGKV2-24, IGKV2-30, IGKV2D-29, IGKV3-11, IGKV3-15, IGKV3-20, IGKV4-1, IGKV6-21, IGLC1, IGLC2, IGLC3, IGLC7, IGLL5, IGLV1-40, IGLV1-44, IGLV1-47, IGLV1-51, IGLV10-54, IGLV2-11,
IGLV2-14, IGLV2-23, IGLV2-8, IGLV3-1, IGLV3-10, IGLV3-19, IGLV3-21, IGLV3-25, IGLV3-27, IGLV3-9, IGLV4-60, IGLV4-69, IGLV6-57, IGLV7-43, IGLV7-46, IGLV8-61, IL6, KLHL14, LCN10, LILRA4, MS4A1, MYO7B, PARM1, PNOC, PRAMENP,
SPIB, TLR10, TNFRSF13B, VPREB3, ZNF860

Set: Superficial Zone B Cell - Spleen
